deoxyribonucleoside monophosphate biosynthetic process
Mus musculus, Gene Ontology annotations

The chemical reactions and pathways resulting in the formation of a deoxyribonucleoside monophosphate, a compound consisting of a nucleobase linked to a deoxyribose sugar esterified with phosphate on the sugar.

Identifier: GO:0009157
Synonyms: deoxyribonucleoside monophosphate anabolism; deoxyribonucleoside monophosphate biosynthesis; deoxyribonucleoside monophosphate formation; deoxyribonucleoside monophosphate synthesis
Parent terms: is a nucleoside monophosphate biosynthetic process
Child terms with annotated genes: purine deoxyribonucleoside monophosphate biosynthetic process (4); pyrimidine deoxyribonucleoside monophosphate biosynthetic process (10)
Aspect: biological process
Evidence codes: IEA electronic annotation

Genes annotated directly (3):
- Dck (deoxycytidine kinase): involved in, IEA
- Dguok (deoxyguanosine kinase): involved in, IEA
- Tk2 (thymidine kinase 2, mitochondrial): involved in, IEA

Further genes annotated to more specific terms (11):
- Dctd (dCMP deaminase)
- Shmt1 (serine hydroxymethyltransferase 1 (soluble))
- Rrm1 (ribonucleotide reductase M1)
- Tk1 (thymidine kinase 1)
- Adk (adenosine kinase)
- Rrm2 (ribonucleotide reductase M2)
- Nme3 (NME/NM23 nucleoside diphosphate kinase 3)
- Dut (deoxyuridine triphosphatase)
- Tyms (thymidylate synthase)
- Nme2 (NME/NM23 nucleoside diphosphate kinase 2)
- Nme1 (NME/NM23 nucleoside diphosphate kinase 1)
